Organism: Caenorhabditis elegans
Source: Alliance of Genome Resources disease annotations
Evidence codes: IEA electronic annotation

Associated genes (1):
- tmem-132 (Transmembrane protein 132 homolog): implicated via orthology, IEA based on TMEM132E (Hsa)

Disease: autosomal recessive nonsyndromic deafness 99
An autosomal recessive nonsyndromic deafness characterized by prelingual, severe to profound sensorineural hearing loss without vestibular dysfunction that has material basis in homozygous or compound heterozygous mutation in the TMEM132E gene on chromosome 17q12.
Identifier: DOID:0111634
Synonyms: autosomal recessive deafness 99; DFNB99; HEARING LOSS, AUTOSOMAL RECESSIVE 99
Parent terms: is a autosomal recessive nonsyndromic deafness
